Curated Gene Ontology annotations of one organism
Evidence codes: IPI physical interaction

identical protein binding (molecular function, GO:0042802)
- F6KMV5 (Ricin B lectin domain-containing protein): enables, IPI with UniProtKB:F6KMV5 PMID:24930858

Organism: Macrolepiota procera
